Organism: Mus musculus
Source: Mouse Genome Informatics, Mammalian Phenotype annotations of single-gene genotypes

Genes whose perturbation gives this phenotype (5):
- Il1rn (interleukin 1 receptor antagonist): Il1rn<tm1Nick>/Il1rn<tm1Nick> PMID:10637274; Il1rn<tm1Nick>/Il1rn<+> PMID:10637274; Il1rn<tm1Nick>/Il1rn<tm1Nick> PMID:15086551
- Fbn1 (fibrillin 1): Fbn1<tm2Rmz>/Fbn1<tm2Rmz> PMID:10097121
- Lpo (lactoperoxidase): Lpo<em1Zlu>/Lpo<em1Zlu> PMID:34127712
- Ifngr1 (interferon gamma receptor 1): Ifngr1<tm1Agt>/Ifngr1<tm1Agt> PMID:9687534
- Timp3 (tissue inhibitor of metalloproteinase 3): Timp3<tm1Osya>/Timp3<tm1Osya> PMID:23144462

Phenotype: aortitis
inflammation of the aorta
Identifier: MP:0010139
Synonyms: aorta inflammation
Parent terms: is a arteritis
